tRNA 3'-terminal CCA addition
Caenorhabditis elegans, Gene Ontology annotations

Post-transcriptional addition of the terminal 3' CCA sequence to a tRNA which does not encode this sequence within the primary transcript. CCA addition proceeds by the sequential addition of CTP, CTP, and then ATP to the 3' end of the tRNA, yielding a diphosphate with each nucleotide addition.

Identifier: GO:0001680
Parent terms: is a tRNA 3'-end processing
Aspect: biological process
Evidence codes: IBA biological aspect of ancestor; IEA electronic annotation

Genes annotated directly (1):
- hpo-31 (CCA tRNA nucleotidyltransferase 1, mitochondrial): involved in, IBA; IEA
